Organism: Sus scrofa
Source: Gene Ontology annotations
Aspect: molecular function
Evidence codes: IBA biological aspect of ancestor; IEA electronic annotation; ISS sequence or structural similarity

Genes annotated directly (1):
- CFTR (CF transmembrane conductance regulator): enables, IEA; IBA; ISS

Genes annotated directly: enables, IEA (5):
LOC100518860, LOC100152536, LOC110255845, LOC102167784, LOC106505329

GO term: intracellularly ATP-gated chloride channel activity
Enables passage of a chloride ion through a transmembrane channel that opens when ATP is bound by the channel complex or one of its constituent parts on the intracellular side of the plasma membrane.
Identifier: GO:0005260
Synonyms: CFTR
Parent terms: is a chloride channel activity; is a ligand-gated monoatomic anion channel activity; is a intracellularly ATP-gated ion channel activity; is a polypeptide conformation or assembly isomerase activity
